PMC3307061-onc2011301x21.xls-gene sets-Raouf DifBa Vs DifLum Down
Homo sapiens, Enrichr library Rummagene signatures

Study: PMC3307061
Set type: gene sets mined from supplementary tables of open-access papers
Resource: https://rummagene.com/

Labelled down (119):
AIF1L, ALCAM, ALDH2, ALDH3B2, ALOX5, ANTXR2, ARL8A, B3GNT3, BCL2L11, BEX1, BEX2, BPIFB1, CARD6, CAT, CD24, CHD7, CLDN12, CNBP, CRAT, DKC1, DTYMK, ELF3, ELF5, ENGASE, EPHX3,
EPS8L2, EVPL, FAM107A, FAM174B, FBF1, FBRSL1, GALK1, GATD1, GCSH, GLRX2, GRK6, HID1, HIGD1A, HSDL2, IKBKB, IL20RA, IRF2BP2, JPT1, KIF2C, KLHDC7B, LMBR1L, LMCD1, LRATD1, LY6D, MAFB,
MANEAL, MCM6, MTM1, MYO6, NADK, NAGPA, NCCRP1, NDE1, NME3, NSUN6, NUSAP1, OPHN1, PDK3, PGAP6, PGGHG, PHF20L1, PHKB, PIERCE1, PIK3R3, PLA2G12A, PLEKHA7, PPHLN1, PPL, PRICKLE1, PROM2,
PRRG1, PRXL2A, RABGAP1L, RBFOX2, RHCG, RMI2, SCYL2, SDR42E1, SEZ6L2, SLAIN2, SLC25A29, SLC39A11, SLC39A8, SLC6A14, SMAGP, SOCS6, SOCS7, SORBS2, SYTL4, TBC1D24, TCF12, TFF3, TGFB3, TIAM1, TINCR,
TLE1, TMPRSS13, TNIP3, TRAFD1, TRIM14, TRIOBP, TTC39A, YIPF1, YIPF2, ZDHHC24, ZFX, ZKSCAN3, ZKSCAN4, ZNF205, ZNF486, ZNF506, ZNF679, ZNF722, ZNF735
